cellular response to salt stress
Homo sapiens, Gene Ontology annotations

Any process that results in a change in state or activity of a cell (in terms of movement, secretion, enzyme production, gene expression, etc.) as a result of a stimulus indicating an increase or decrease in the concentration of salt (particularly but not exclusively sodium and chloride ions) in the environment.

Identifier: GO:0071472
Synonyms: cellular response to ionic osmotic stress; cellular salinity response
Parent terms: is a response to salt stress; is a cellular response to osmotic stress
Child terms with annotated genes: cellular hyperosmotic salinity response (4); cellular hypotonic salinity response (3)
Aspect: biological process
Evidence codes: IDA direct assay; IEA electronic annotation; ISS sequence or structural similarity

Genes annotated directly (3):
- AQP1 (aquaporin 1 (Colton blood group)): involved in, IDA PMID:18509662
- CAPN3 (calpain 3): involved in, ISS; IEA
- ZFP36L1 (ZFP36 like 1 zinc finger CCCH-type): involved in, ISS; IEA

Further genes annotated to more specific terms (6):
AKR1B1, FBP1, FXYD2, SLC12A6, TRPV4, XRCC6
